Organism: Homo sapiens
Source: Harmonizome dataset Pathway Commons Protein-Protein Interactions
Set type: interacting protein
Association: protein-protein associations from low-throughput or high-throughput protein-protein interaction data
Measurement: association by data aggregation

Genes (3):
LYN, SYK, UBC

Gene set: GCSAM
germinal center-associated, signaling and motility. This gene encodes a protein which may function in signal transduction pathways and whose expression is elevated in germinal cell lymphomas. It contains a putative PDZ-interacting domain, an immunoreceptor tyrosine-based activation motif (ITAM), and two putative SH2 binding sites. In B cells, its expression is specifically induced by interleukin-4. Alternative splicing results in multiple transcript variants encoding different isoforms. [provided by RefSeq, Jul 2008] (NCBI Entrez Gene Database, 257144)
Link: http://www.ncbi.nlm.nih.gov/gene/257144
